Set: Lipase Inhibitor Activity (GO:0055102)
Species: Homo sapiens
Database: Enrichr library GO Molecular Function 2026
Set type: genes annotated to a Gene Ontology molecular function
Resource: http://www.geneontology.org/

Genes (11):
ANGPTL4, APOC1, PDC, APOC2, APOC3, FAF2, APOA2, SNCB, ANXA4, ANGPTL3, ANXA5
